RUNX3 regulates CDKN1A transcription
Homo sapiens, miEAA, miRPathDB Reactome mature

microRNAs (52):
- hsa-miR-106a-5p
- hsa-miR-106b-5p
- hsa-miR-1237-5p
- hsa-miR-125a-5p
- hsa-miR-130a-3p
- hsa-miR-145-5p
- hsa-miR-146a-5p
- hsa-miR-148a-3p
- hsa-miR-15a-5p
- hsa-miR-15b-5p
- hsa-miR-16-5p
- hsa-miR-17-5p
- hsa-miR-18a-5p
- hsa-miR-199a-5p
- hsa-miR-200a-3p
- hsa-miR-20a-5p
- hsa-miR-27a-3p
- hsa-miR-29b-1-5p
- hsa-miR-301a-3p
- hsa-miR-3180
- hsa-miR-3180-3p
- hsa-miR-3196
- hsa-miR-3529-3p
- hsa-miR-4290
- hsa-miR-4295
- hsa-miR-4488
- hsa-miR-4682
- hsa-miR-4697-5p
- hsa-miR-505-5p
- hsa-miR-519a-3p
- hsa-miR-519b-3p
- hsa-miR-519c-3p
- hsa-miR-532-5p
- hsa-miR-574-3p
- hsa-miR-590-5p
- hsa-miR-615-5p
- hsa-miR-637
- hsa-miR-663a
- hsa-miR-6752-5p
- hsa-miR-6753-3p
- hsa-miR-6778-5p
- hsa-miR-6795-5p
- hsa-miR-6803-5p
- hsa-miR-6805-5p
- hsa-miR-6816-5p
- hsa-miR-6835-5p
- hsa-miR-6842-5p
- hsa-miR-6887-5p
- hsa-miR-708-5p
- hsa-miR-7107-3p
- hsa-miR-7110-5p
- hsa-miR-93-5p
